HP_ABSENT_DISTAL_INTERPHALANGEAL_CREASES
Homo sapiens, MSigDB 2026.2.Hs, Human Phenotype Ontology

Absent distal interphalangeal creases. Absence of the distal interphalangeal flexion creases of the fingers. [https://orcid.org/0000-0002-0736-9199]

Exact source: HP:0001032

Members (8):
HOXD13 IHH TPM2 LMX1B HOXA13 RBBP8 TLK2 ADAMTS15
